MP_ENLARGED_THIRD_VENTRICLE
Mus musculus, MSigDB 2026.2.Mm, Mammalian Phenotype Ontology

increased size of the narrow cleft inferior to the corpus callosum, within the diencephalon, between the paired thalami; its floor is formed by the hypothalamus, its anterior wall by the lamina terminalis, and its roof by ependyma; it communicates with the fourth ventricle by the cerebral aqueduct, and with the lateral ventricles by the interventricular foramina

Exact source: MP:0008536

Members (26):
Arl2bp, Arnt2, Arx, Atp1b2, Atxn1l, Bbs1, Bbs2, Bbs4, Bbs7, Chd7, Hsf2, Htt, Lrrc4b, Map1b, Mkks, Myo9a, Nosip, Npas3, Sh3pxd2a, Slc17a6, Sox2, Ssr2, Tuba1a, Usp18, Vangl2,
Wdfy3
